Organism: Homo sapiens
Source: Human Reference Atlas ASCT+B tables
Organ: allen brain
References: Siletti, Kimberly et al. 2022. "Transcriptomic diversity of cell types across the adult human brain." bioRxiv. https://doi.org/10.1101/2022.10.12.511898; https://doi.org/10.1101/2022.10.12.511898

Gene markers (4):
GATA3 KIZ-AS1 TRHDE ZFPM2-AS1

Cell type: Splat_355, allen brain
Located in: brain
